Organism: Homo sapiens
Source: Enrichr library Descartes Cell Types and Tissue 2021
Set type: marker genes of a cell type
Resource: https://descartes.brotmanbaty.org/bbi/human-gene-expression-during-development/

Genes (30):
RELN, LTK, CCDC39, FEZF1-AS1, PRLR, SLC10A4, FRMD7, GABRD, ITPKA, KCNV1, TAFA2, FAM163A, PDE11A, RNU7-99P, RGS4, SLC18A3, ANKRD20A8P, SYT6, ANKRD20A4P, ANKRD20A3P, RNU6-457P, TCP10L, SUCLA2, HOXA5, RBFOX1,
HDC, SOX2-OT, CHAT, RGS5, SLC5A7

Set: PDE11A FAM19A2 positive cells in Eye
